Organism: Mus musculus
Source: DIANA-TarBase v9

Targets supported by HITS-CLIP (1660):
Resf1, Baz2b, Inpp5d, Slc7a1, Cmtm3, Ptprc, Tasor, Rrp1, Ctss, Heca, Cd180, Lrp6, Rtn4, Nfatc3, Zfp568, Nol4l, Mbd4, Itgam, Tnrc6a, Fbxo3, Stx3, Diaph1, Alpk1, Ubr2, Tln1,
Tnpo2, Cab39, Golga1, Mbd6, Ccnt2, Akap8, Golph3, Oas2, Lrch4, G6pdx, Emp3, Tmem245, Cep83, Nelfb, Ppp2r5c, Cgas, Actl6a, Wipf2, Gramd1b, Msr1, C5ar1, Cpne3, Brd10, Dtx3l, Dcp2,
Fanca, Vcl, Trappc1, Lmnb1, Map4k3, Sf1, Bltp3b, Wdr36, Arih1, Purb, Ikzf5, Speg, Ppp1r15b, Cul2, Rnasek, Cnot1, Ero1a, H13, Naip2, Arhgap30, Unc93b1, Ywhag, Pdgfb, Ythdf3, Ralgapb,
Arel1, Zcchc7, Zbtb7a, Mideas, Lamtor3, Tsnax, Ptpn6, Ints6l, Ccnd2, Micu1, 2510039O18Rik, Brd4, Cybb, Vcpip1, Smad7, Abcc1, Ctnnd1, Hdac3, Kif16b, Epc1, Tfe3, Tnrc6c, Bcl6, Slc15a3, Calm1,
Pde8a, Dusp1, Ifngr1, Xpot, Usf3, Mospd2, Hexa, Cmklr1, Klf6, Dnajb12, Otud4, Ankhd1, Bclaf1, Atp7a, Man2a1, Nrp2, Lpin2, Gpalpp1, Sos2, Alkbh5, B4galt7, Notch1, Stk35, Psme4, Celf1,
Ccn1, Commd9, Ncoa3, Klhl21, Itpripl2, Ddi2, Ifnar1, Mtmr6, Ptafr, Tmcc1, Ppp6r3, Mier2, Xrn1, Mtss1, Xdh, Zzz3, Ssh1, Blcap, Map7d1, Rab7b, Oasl2, Zbtb20, Sec24b, Bicra, Tm9sf1,
Gba2, Crybg1, Arhgef2, Zmiz2, Zfp26, Rfc1, Aopep, Klf7, 5730455P16Rik, Agps, Snrnp70, Plaur, Rassf4, Ripk1, Eloa, Edf1, Fam76b, Cstf2t, Ptpre, Tank, Mtpn, Frmd6, Naca, Zbtb21, Napg,
Gnl3, Ly6a, Hp1bp3, Atp6v1g2, Atmin, Tmbim6, mt-Nd2, Socs3, Arhgap1, Rpl32, Ptprj, Bnip2, Mlxip, Pik3cg, Mov10, Cd47, Anapc2, Hif1a, Ensa, Thada, Ccdc88b, Rab12, Gtf3c2, Hivep1, Ccl3,
Bcl2l2, M6pr, Supt20, Dpep2, Med13l, Bbx, Fndc3b, H2-K1, Stxbp2, Nudcd3, Dhcr7, Trpc4ap, Marf1, Phc3, E2f3, Rrs1, Nfkb2, Tmem185b, Ndufs4, Ep400, Srcin1, Ralbp1, Tox, Mycbp2, Prkx,
Slx4, Nfatc2, Id2, Nisch, Cflar, Mfsd1, Sh2b3, Cwc15, Eif3a, Smcr8, Cmas, Pik3r5, Med15, Cct8, Dmtf1, Gnb1, Pold3, Atxn7l3, Ncor1, Slc35f6, B4galt6, Ubr5, Arap1, Jmjd6, Cnbp,
Eea1, Med18, Nabp2, Plxna2, Tcf12, Ccr5, Gse1, Cdc42bpb, G2e3, Gna12, Arhgef7, Ppp2r2a, Zfc3h1, Tnrc6b, Zfp592, Tasl2, Pik3cb, Acvr1, Fnbp1, Kpna4, Cap1, Sec14l1, Tcof1, Bptf, Cbl,
Rasgef1b, Khnyn, Flna, Coro1a, Extl3, Fam53b, Taf3, Sh3bp2, Pik3c2a, Mbd2, Txlng, Mfap3, Jun, Treml1, Adap2, Cysltr1, Cic, Hycc1, Otulinl, Agfg1, Nsd1, Pde12, Fech, Arpc4, Plk3,
Carmil1, Tubgcp3, Gnpat, Cdc37, Rc3h2, Mnt, Rasa3, Fam20c, Ugcg, Pprc1, Zeb2, Spi1, Ifngr2, Sypl1, Cherp, Timm10b, Arhgap21, Ubash3b, Ube2e2, Myo5a, Fbxl14, Skic8, Ets2, Prdm2, Wdfy4,
Anapc1, Tmod3, Myo9b, Naa25, Ikbkg, Fbxl3, Picalm, Elmo1, Tle4, Vps37b, Prkcb, Cfap36, Fos, Gtf2i, Arid1a, Ripor1, Stk4, Timp2, Zfp644, Pcgf3, Tnks2, Csnk1a1, Stard9, Zbtb7b, Zdhhc16,
Spen, Ano10, Hipk1, Capg, Tnip1, Noc2l, Atp6v0e, Stat2, BC005537, Atn1, Foxj3, H4c1, Rrbp1, Srcap, Ier3, Sqstm1, Xpo5, Erlin2, Yeats4, Mafg, Tnfrsf1a, Ube2k, Pid1, Asxl1, Cd300lf,
Fxr1, Rhog, Cep350, Lrch3, Luc7l3, Htra2, Antxr2, Nr3c1, Psmd11, Nsmce1, Hells, Cpt1a, Tjap1, Ubr3, Cadm1, Cln8, Pip4p1, Cox8a, Kras, Cyb561a3, Acadsb, Lnpep, Fam168b, Cog2, Tor1b,
Klf3, Plcb2, Anxa2, Msl2, Nptn, Szrd1, Eif3d, Helz2, Aph1c, Tgfb1, Gpnmb, Dazap2, Sipa1l2, Irf1, Trappc8, Arid4a, Pip5k1c, Tyrobp, Ikzf1, Rasa2, Slc7a8, Hnrnpll, Creg1, Pea15a, Smc2,
Lrrc47, Prdx2, Rad21, Sp1, Trp53, Bhlhe41, Sh3bp5, Smox, Bsg, Kpnb1, Ppp1ca, Pom121, Cfdp1, Rab8b, Pigm, Rasa4, C87436, Rsbn1l, Tnf, Gas7, Slc41a2, Mtcl2, Prpf31, Sack1f, Wdr44,
C3ar1, Tbl1xr1, Psap, Peg3, Dop1b, Abca3, Atp6v0a1, Scmh1, Tomm70a, Grb2, Vps13a, St13, Asb8, Tgfbr2, Fnbp1l, Tnpo1, B4galt1, Cdk6, Cd200r1, Usp31, Rap2a, Slc26a2, Ppp1cb, Tsn, Tep1,
Pofut2, Herc2, Atp5f1a, Eif4g1, Capza2, Sec22b, Myh9, Shisa5, Dgkz, Tpst1, Zwint, Stil, Pcif1, Fndc3a, Ewsr1, Metap2, Sacs, Tubgcp4, Plau, Fam234a, Plxnd1, Vps13c, Ash1l, Plcb4, Grn,
Igf2r, Acvr1b, Runx1, Arap3, Mtch1, Wnk1, Hnrnpl, Tpp1, Pcyox1, Zdhhc14, Mylip, Zeb1, Myo1e, Sdcbp, Adora2b, Ap2b1, Mki67, Hck, Dpysl2, Mtmr10, Zbed6, Itpr3, Lrpap1, Eif3k, Ptchd1,
Siral2, Kmt2c, Foxk1, Plekho2, Nudt3, Tnfrsf11a, Rpf1, Becn1, Trim44, Traf6, H3c14, Gvin1, Pou2f2, Slco4a1, Mmd, Lrrc8d, Irf2bp2, Fasn, Sidt2, Tbcel, Gga3, Cbx1, Mbnl1, Akap10, Cdk12,
Arl6ip1, Nrbp1, Pank3, Raf1, Slfn5, Stat6, Slc4a7, Mea1, Stag1, Coro1c, Eif1ax, Larp4b, Zfand2a, Camk2d, Carm1, Tex261, Eif3l, Laptm5, Ddx21, Thbd, Mllt6, Zfp451, Septin9, Furin, Bltp1,
Ercc6, Myadm, Chd2, Zbtb34, Alcam, Ralgapa2, Brpf3, Tpr, Erhrt-ps, Midn, Snx5, Ankrd52, Zfp513, Hyou1, Nudc, Dhx30, Ppp2r1a, Acap2, Sdc3, Rmi1, Xylt2, Dpp8, Slc6a6, Rbm47, Fgd3,
Rusc2, Atxn7l1, Nrros, Lbr, Itga6, Dyrk1a, Eps8, Smdt1, Eml4, Cradd, Trim33, Zfp93, Ppp2ca, Araf, Alox5ap, Sh3glb1, Poc1a, Gmip, Fubp1, Mob1a, Avl9, Eif4g2, Inf2, Prag1, Sp100,
Mast2, Tcirg1, Iqgap1, Nol12, Mdn1, Kdsr, Hsbp1, Arpc1b, Slc5a3, Baz1b, Rapgef2, Mdfic, Smc6, Itm2b, Rigi, Smarcc1, Clasp2, 1700066M21Rik, Cblb, Fyco1, Scd2, Smg7, Cnpy3, Pum2, Tmem26,
Tsc2, Lamp1, Sbf1, Sgms1, Wdr81, Cfap20, Plec, Errfi1, Setd1b, Pafah1b1, Dipk2a, Sh3pxd2b, Zswim8, Ldb1, Tut7, Sipa1, Zfyve16, Fryl, Rxra, Ska2, Cmip, Atf1, Tmem164, Smarcd2, C5ar2,
Nfxl1, Eif4g3, Rps6ka3, Slc10a7, Trim28, Clec12a, Sel1l, Blnk, Siglec1, Hdlbp, Yy1, Erbin, Zdhhc17, Itpr2, Dctn1, Irf5, Pag1, Adam1a, Phf12, Lyn, Ulbp1, Wdr7, Rb1, C1qb, Cbx5,
Sema4d, Ppfibp1, Disp1, Jmjd1c, Esyt1, Mmadhc, Asb4, P2rx7, Tagln2, Zfp385a, Prune2, Nmt1, Tbk1, Rock1, Cgnl1, Adamts1, Atf7, Dhx9, Hlx, Tmed7, Cited2, Med19, Sik2, Ap3d1, Apobec3,
Phrf1, Smchd1, Malt1, Dnajc13, Dusp7, Fastkd2, Chmp6, Tcf7l2, Heatr3, Ppip5k2, Trub1, Dcph1, Ybey, Eml2, Clip1, Tet3, Kif3a, Zbtb44, Frmd4b, Capzb, Cdk5rap3, Rpa3, Atrx, Ggnbp2, Wdr48,
Snx30, Peak1, Elmod2, Kdm5a, Ampd3, Hivep2, Fem1c, Zfp36, Zc3h13, Rbpj, Pcdh7, Xbp1, Rev3l, Hmga2, Rabif, Tpst2, Sec62, Qser1, Rreb1, Cd93, Kmt2d, Kdm6b, Crtc3, Mcemp1, Fyb1,
Ankrd11, Creb5, Kmt2a, Smim7, Ppp1r10, Pip4k2b, Cnot6, Lck, Trip12, Cds2, Fam120a, Ascc3, Skap2, Eif1ad, Akt1, Itga5, Tm6sf1, Rbm26, Btf3, Slc16a1, Rundc1, Myl12b, Rmnd5a, Gpd2, Cfp,
Cyb5r3, Hmgcr, Rrm1, Rab1b, Nhsl3, Nacc1, Eya1, 2510009E07Rik, Folr2, Zfp518b, Vezf1, Dock4, Ptpn1, Themis2, Trappc10, Aak1, Samd4b, Litaf, Macf1, Gigyf2, Slc25a51, Il10ra, Nsun3, Setd5, Cxcl10,
Zfp445, Mapre1, Grpel2, Pdp2, Khdc4, Mef2d, Dennd4a, 1700025G04Rik, Rab14, Srpk1, Oas1a, Znrf2, Tbcd, Psmd12, Ago2, Slc23a2, Numb, Slc12a4, Utp3, Necap2, Cdc34, Lrp1, Ugt1a5, Flii, Metap1,
Fcho2, Fads1, Btaf1, Adam8, Nav2, R3hdm2, Mtpap, Nmnat3, Zxdc, Dhx8, Igtp, Cxcl14, Maml2, Hsp90ab1, Samd8, Vwa5a, Ggta1, Papola, Slc36a4, Nab1, Irak1, Hip1, Micall2, Nkiras2, Mysm1,
P4ha1, Cltb, Slc8a1, Vamp3, Adh5, Hmg20a, Rbm25, Spop, Tmed8, Slc20a2, Trim30a, Wasf2, Or8b53, Tkt, Hnrnpu, Plxnb2, Slc37a2, Nfkbid, Mex3c, Adam9, Crlf3, Cnot4, Gbp2b, Mthfs, Zfp106,
Znfx1, Adipor1, Kif24, Pan3, Zhx1, Cep170, Pdxk, Scarb2, Taok3, Qrich1, Arid1b, Cluh, Usp34, Ncln, Serbp1, Leng8, Siva1, Neurl4, Tango6, Cd81, Dyrk2, Ttc7b, Tpp2, Wasl, Uhrf1,
Dido1, Vps54, Atxn1l, Ncoa1, Fcer1g, Gm49378, Cse1l, Mfsd12, Garre1, Gimap3, Mllt10, Tardbp, Arrb2, Aff4, Hnrnpul1, Kmt2e, Erlin1, Oas1g, Ubxn4, Ap4e1, Pak2, Lipa, Ppp3cb, Myl12a, Cacna1d,
Pik3ap1, Slc35e4, Hnrnpk, Bri3bp, Arrb1, Gxylt1, Rab5c, Kdm7a, Clic4, Nras, Ifi30, Lyst, Drg1, Vav1, Trdmt1, Mef2a, Il2rg, Kat6a, Arfgef3, Uso1, Gcnt1, Sik3, Dck, Lpl, Piezo1,
Azin1, Ate1, Polr2b, Vps13b, Add3, Setd2, Angptl2, Eif2s1, Itprid2, Lpar6, Mtor, Rnf111, Akap11, Fgd6, Tnfaip3, Mknk2, Lhfpl2, Rap2c, Mctp1, Ipo5, Tmem106a, Eif2ak1, Klhl20, Eif1, Ncor2,
Zbtb38, Ss18, Abcd1, Ppp4c, Gtpbp1, Naa20, Ccdc71l, Atad2, Ilf3, Cttnbp2nl, Kmt2b, Dnmt3a, Pogz, Eif2ak2, Klf10, Pex19, Socs6, Nup214, Tnfaip8, Zfx, Pcna, N4bp1, BC028528, Qki, Cdk18,
Csf2rb, Prr14l, Rbm33, Dync1h1, Nap1l1, Ado, Lcp1, Ccnd1, Ndst2, Lasp1, Sgk1, Asph, Ywhaz, Luzp1, Ly6e, Tet2, Trim41, Scaf1, Crybg3, 5031439G07Rik, Slc35d1, Wdr26, Amfr, Hcls1, Ptcd3,
Rps9, Cmpk2, Supt6, Kpna1, Rbm7, Med1, Csf2rb2, Hnrnpul2, Kpna3, Plin2, Dcaf10, Gns, Clic1, Ak2, Cisd2, Usp54, Dicer1, Hspa5, Zfp142, Lrig2, Chd4, Tmx1, Pou2f1, Rad23a, Fbxw7,
Lars2, Ubn2, Usp5, Sgpl1, Cyfip1, Pcyt1a, Nop9, Gnpda1, Cdkal1, Gpr107, Btg1, Dmxl1, Entpd6, Lyz2, Srrm2, Rrn3, Cux1, Dock2, R3hdm1, Gm49339, Sos1, Tlr4, Scamp5, Herc3, Pitpna,
Parp3, Hmox2, Hk2, Lilrb4b, Plekhm3, Tns3, P4hb, Cpeb4, Nceh1, Irs2, Mob1b, Usp9x, Dync1i2, Rock2, Scai, Wdr37, Mpeg1, Slc71a2, Rbsn, Pgap6, Olfml3, Ginm1, Cd68, Ipo8, Synrg,
Ncoa6, Snrpb, Isg20l2, Bltp2, Ddx5, Ccnl1, Lmna, Msl3, Zdhhc21, Cert1, Yeats2, Ash2l, Rtcb, E2f8, Aqr, Mxd4, Ddx17, Scyl2, Ap2a2, Tnip3, Arcn1, Plcg2, Ino80d, Nav1, Gas2l1,
Slc16a3, Thrap3, Prrc2b, Ranbp2, Dot1l, Zfp516, Inpp5a, Ap1g1, Zfp646, Sash1, Nfkb1, Rab6a, Pdcd6ip, Adar, Mosmo, Dusp6, Stx16, Casc3, Dglucy, Nus1, Itgav, Utp25, Polr2a, Ep300, Hook3,
Snd1, Irgm2, Gosr2, Elf2, Il1rn, Zfp39, Psmd1, Slamf9, Trim3, Dennd4c, Cmtm6, Dgkd, Top1, Rara, Psmd5, Arfgef1, Pbx2, Abca1, Phactr4, Rapgef6, Ndfip1, Hmox1, Slc38a2, Rtf1, L1cam,
Nfam1, Prpf4b, Galnt7, Ythdc1, Ice1, Gng2, Gas6, Canx, Dclre1c, Slc35h1, C2cd3, Cav1, Taok1, Zmat3, Dhrs3, Abcb7, Ucp2, Ubap2l, Fosl2, Atp1a1, Tpm1, Pnisr, Snx27, Ppp2r3d, Tob2,
Wdfy3, Topbp1, Acp2, Arhgdia, Sh3pxd2a, Serinc3, Zc3h12a, Fosl1, Atp6v0d1, Hacd2, Tmem87b, Celf2, B3galnt1, Son, Hectd4, Ube4a, Atxn1, Krt17, Mtf1, Dennd4b, Gspt1, Huwe1, Ppp4r3a, Kbtbd2, Ttc7,
Spire1, Xylt1, Cdc42, Scaf11, Cdk13, Itsn2, Atg16l1, Togaram1, Slc16a10, Tom1l2, Ankrd40, Map3k1, Sec24a, Hectd1, Socs4, Mga, Rassf2, Hint1, Npc1, Eya3, Bcl2l11, Zswim3, Gsn, Erp29, Pxn,
Tpm4, Tgfbi, Brd1, Per2, Ell2, Csf1r, Kantr, Actb, Zc3h7a, Cish, Birc6, Usp24, Cmtr1, Arf3, Wapl, Rictor, Cald1, Nckap1l, Msn, Gab2, Gatad2b, Ago3, Ehmt1, Frmd4a, Ppan,
Gng12, Fam53a, Anapc10, Srgap2, Uba1, Atp1b3, Ubr4, Eif4a2, Faf2, Tex264, Fam193a, Supt5, Otud7b, Nlk, Prkaca, Rogdi, Pcf11, Atf3, Foxp1, Ehbp1l1, Tent4b, Entpd7, Sft2d2, Sbno1, Sirpa,
Vim, Nfat5, Itpkb, Ltap1, Arf4, Spp1, Mafb, Socs5, Rpl6, Slf2, Ccl9, Nectin1, Cggbp1, Snx25, Tuba4a, Slc44a1, Slc25a24, Zfhx3, Oga, Bicral, Il7r, Ogt, Ptgs2, Abcc5, Usp15,
Inafm2, Nbeal2, Spry2, Neurl1b, Pdia3, Map3k9, Herc1, Myc, Csf3r, Vps26c, Dhx57, Rapgef5, Ralgapa1, B4galnt1, Lats1, Cst3, Iars1, Camsap2, Prrc2c, Med12, Pisd, Atg2b, Arl8b, Ddx3x, Ubfd1,
Tcf20, Lsm14a, Klc1, Tpm3, Ncstn, mt-Nd4, Rbms1, Ctdsp2, Tnrc18, Ubtf, Dpp3, Rnf44, Ncoa2, Ubr1, Ywhae, Slc11a2, Eps15l1, Kcnab2, Cx3cr1, Tmem260, Tsc22d2, Stat3, Slc43a2, Golga3, Zfp512b,
Top2a, Col18a1, Smarcc2, Champ1, Gpr65, Mapk14, Tbpl1, Hnrnpd, Bcdin3d, Mbnl2, Specc1l, Emp2, Vkorc1l1, Utp20, Myo1f, Scrib, Sdc4, Cyb5b, Spred1, Rpl7l1, Zfp800, Arl5b, Gsap, Fus, Atp13a3,
Prpf8, Pias3, Mex3b, Gnai2, Sfi1, Rbm38, Zfp36l2, Fbxl12, Cdkn1a, Fmn1, Sap130, Sec31a, Ctsb, Pgrmc2, Arhgap35, Tapbp, Arrdc1, Csnk1g1, Ndor1, Atp2b1, Spag9, Zmiz1, Egln3, Tnfrsf12a, Bcl2l1,
Zfp563, Hs2st1, Mrpl58, Cpeb2, Lyset, Ccna2, Rbbp6, Zfyve27, Rab1a, Fgd4, Nek6, Aff1, Macir, Rel, Soat1, Far1, Smad4, Metrnl, Cbfb, Nlrc5, Cnot6l, Slc30a7, Sntb2, Mecp2, Strap,
Fem1b, Cav2, Rbm39, Ssr2, B4galt5, Emc8, Uggt1, Ttc13, Stab1, Grina, Bpnt2, Pkn2, Rab32, Slc25a44, Cers6, Necap1, Larp1, Leprotl1, Ccdc167, Crebrf, Tmem126a, Ch25h, Stat1, Tedc1, Vasp,
Prmt2ip, Fundc2, D17H6S53E, Ubn1, Ankrd50, Gsk3b, Atf6, Dync1li2, Itgal, Rab21, Plagl2, Cacna1a, Vangl2, Ube2i, Pnpla6, Dennd5a, Tsc22d1, Mapre2, Srsf1, Magt1, Peli1, Myo10, Epb41, Asap1, Rps5,
Rlim, Cmtm4, Zfp710, Parp4, Timm29, Smg1, Ipo9, Cabin1, Bach1, Ipo7, Eif5a, Calr, Psen1, Atr, Ifnar2, Ctnnb1, Susd6, Ctbp2, Pdik1l, Pias1, Nfkbiz, Cep43, Ankfy1, Calm3, Sf3b1,
Ncbp1, Impact, Alas1, Edem1, Adgre1, Ctsl, P2ry6, Il6st, Myo1c, Rnf213, Chd7, Mtmr3, Trps1, Fchsd2, Mark3, Itsn1, Map3k2, Ints3, Oasl1, Dnajc11, Gas2l3, Phka2, Prkcd, Auh, Tgfbr1,
Apc, Jarid2, Pcmtd2, Rnf115, Slc38a12, Tiam1, Tbc1d2, Cotl1, Adrb2, Ddx6, Sympk, Ago4, Akap13, Mocos, Sdf4, Kif5b, Sowahc, Ldlrap1, Kctd12, Mdh1, Nsd2, Fat3, Ccl4, Sipa1l3, Crebbp,
Kansl3, Prr36, Mgat5, Tmtc3, Ccng2, Rassf5, Tulp4, Zfp609, Zbtb11, Gm49368, Rpl8, Fxyd5, Aprt, Zcchc24, Axl, Eif5b, Stk40, Coro2a, Mib1, Etnk1, Pik3r1, Epg5, Slc48a1, Ptk2b, Dusp11,
Actr2, Elk3, Khsrp, Plxna1, Sbf2, Cd44, Bend4, Asxl2, Ptbp3, Supt16, Atp6ap1, Atm, Ankrd17, Pitrm1, Hcfc1, Ahnak, Shoc2, Dnmt1, Kat7, Taf6l, Ptpn23, Prex1, Nf1, Reep3, Psd3,
Zfr, Zzef1, Phf3, Zfp292, Srsf10, Prdm4, Usp48, Zfp36l1, Cep104, Syk

Targets supported by HITS-CLIP, qCLASH (24):
Hipk2, Pex14, Hs6st1, Smarca5, Tubb5, Dnajc16, Ddb1, Zfp871, Snrnp200, Rragc, Kdm2b, Man1a, Tbc1d10b, Col1a2, Zcchc2, Txnip, Slc25a25, Htt, Zdhhc12, Zdhhc18, Ssh2, Lrrc58, Eif4h, Ppp4r1

Targets supported by qCLASH (59):
Tmem161a Pim1 Ppat Grk2 Lars1 Mlh1 Atxn2l Pml Cbx6 Thop1 Gramd4 Msi2 Sf3a1 Ikzf3 Trim35 Btbd19 Nol6 Lamc1 Cables2 Ehhadh Klf13 Cep162 H2bc15 Srebf2 Ndufaf2
Pclaf Reps1 H2-T27 Pou2af1 Cyp51 Mark2 Gtf3c3 Atp8b2 Slc35e3 Map1lc3a Fastk Slc75a1 Ddost Rpl4 Yif1a Cd37 Paxip1 Hbp1 Casp2 Dvl2 Mast3 Vegfa Strn Oxsr1 Or10c1
Anp32e Nup210 Sdad1 Cox11 Rbm42 Ogfr Gars1 Mepce Fbxw5

microRNA: mmu-miR-423-5p
